Organism: Homo sapiens
Source: DSigDB
Evidence: approved drug, ChEMBL activity

Targets (1):
- EHMT2 (euchromatic histone lysine methyltransferase 2): Potency 14125.4 nM

Compound: ergocalciferol
